magnesium ion transmembrane transporter activity
Schizosaccharomyces pombe, Gene Ontology annotations

Enables the transfer of magnesium (Mg) ions from one side of a membrane to the other.

Identifier: GO:0015095
Parent terms: is a metal ion transmembrane transporter activity
Aspect: molecular function
Evidence codes: IBA biological aspect of ancestor; IEA electronic annotation; IMP mutant phenotype; ISO sequence orthology; ISS sequence or structural similarity

Genes annotated directly (5):
- SPOM_SPBC27B12.12C (CorA family magnesium ion transporter): enables, IEA; IBA
- mrs2 (magnesium ion transporter Mrs2): enables, ISS; IBA; IEA
- mme1 (ATP-Mg/Pi carrier protein): enables, IBA
- mnr2 (vacuolar CorA family magnesium ion transmembrane transporter Mnr2): enables, IMP PMID:16444015; IEA; IBA
- mam301 (protein Mam30): enables, ISO (occurs in plasma membrane; part of magnesium ion transmembrane transport)
